THIOPERAMIDE
Homo sapiens, DGIdb

Targets (7):
- CYP1A2 (cytochrome P450 family 1 subfamily A member 2): DTC
- CYP2C19 (cytochrome P450 family 2 subfamily C member 19): DTC
- CYP2C9 (cytochrome P450 family 2 subfamily C member 9): DTC
- CYP2D6 (cytochrome P450 family 2 subfamily D member 6 (gene/pseudogene)): DTC
- CYP3A4 (cytochrome P450 family 3 subfamily A member 4): DTC
- HRH3 (histamine receptor H3): inhibitor; GuideToPharmacology
- HRH4 (histamine receptor H4): inhibitor; DTC, GuideToPharmacology
